microRNA set: TIPIN
Species: Homo sapiens
Database: miEAA, miRTarBase mature

microRNAs (51):
- hsa-miR-1225-3p
- hsa-miR-1227-3p
- hsa-miR-1233-3p
- hsa-miR-124-3p
- hsa-miR-1827
- hsa-miR-1910-3p
- hsa-miR-20b-3p
- hsa-miR-2114-5p
- hsa-miR-219b-3p
- hsa-miR-2467-3p
- hsa-miR-302f
- hsa-miR-3190-5p
- hsa-miR-3612
- hsa-miR-3714
- hsa-miR-377-5p
- hsa-miR-3910
- hsa-miR-3926
- hsa-miR-3975
- hsa-miR-4252
- hsa-miR-4257
- hsa-miR-455-3p
- hsa-miR-4695-5p
- hsa-miR-4722-5p
- hsa-miR-4768-3p
- hsa-miR-4793-3p
- hsa-miR-484
- hsa-miR-506-3p
- hsa-miR-508-5p
- hsa-miR-548s
- hsa-miR-5588-3p
- hsa-miR-6086
- hsa-miR-6499-3p
- hsa-miR-650
- hsa-miR-6511a-5p
- hsa-miR-6512-3p
- hsa-miR-6516-5p
- hsa-miR-665
- hsa-miR-6720-5p
- hsa-miR-6746-5p
- hsa-miR-6771-5p
- hsa-miR-6807-5p
- hsa-miR-6808-5p
- hsa-miR-6840-3p
- hsa-miR-6849-3p
- hsa-miR-6889-3p
- hsa-miR-6893-5p
- hsa-miR-766-3p
- hsa-miR-7703
- hsa-miR-7977
- hsa-miR-891a-3p
- hsa-miR-940
